# Muscle cells, Tibial articular cartilages

Organism: Homo sapiens
Source: singleCellBase
Tissue: Tibial articular cartilages

Markers, PMID 32616761 (2):
ACTA2, RGS5

Subtypes: Smooth muscle cells
Papers: Synovial cell cross-talk with cartilage plays a major role in the pathogenesis of osteoarthritis
